Organism: Homo sapiens
Source: Harmonizome dataset DGIdb Drug Targets 2026
Set type: drug
Association: protein-drug associations by data aggregation and curation
Measurement: association by data aggregation

Genes (15):
- CYB5R4 (cytochrome b5 reductase 4)
- CYB5R1 (cytochrome b5 reductase 1)
- CYB5R2 (cytochrome b5 reductase 2)
- CYP11B2 (cytochrome P450 family 11 subfamily B member 2)
- CYB5R3 (cytochrome b5 reductase 3)
- RPS19 (ribosomal protein S19)
- HTR3A (5-hydroxytryptamine receptor 3A)
- HTR4 (5-hydroxytryptamine receptor 4)
- KCNE1 (potassium voltage-gated channel subfamily E regulatory subunit 1)
- IL2 (interleukin 2)
- G6PD (glucose-6-phosphate dehydrogenase)
- DRD2 (dopamine receptor D2)
- CHRM1 (cholinergic receptor muscarinic 1)
- CYP1A2 (cytochrome P450 family 1 subfamily A member 2)
- CYP2D6 (cytochrome P450 family 2 subfamily D member 6 (gene/pseudogene))

Gene set: METOCLOPRAMIDE HYDROCHLORIDE
Link: https://dgidb.org/results?searchType=drug&searchTerms=METOCLOPRAMIDE HYDROCHLORIDE
